# methylmalonic acidemia due to transcobalamin receptor defect

Organism: Homo sapiens
Source: Alliance of Genome Resources disease annotations
Evidence codes: IAGP association of genotype and phenotype; IEA electronic annotation

A methylmalonic acidemia characterized by autosomal recessive inheritance of low uptake of transcobalamin-bound cobalamin, but normal conversion to adenosylcobalamin and methylcobalamin and that has material basis in mutation in the CD320 gene.

Associated genes (1):
- CD320 (CD320 molecule): implicated, IAGP | implicated via orthology, IEA based on Cd320 (Mmu)

Identifier: DOID:0060741
Synonyms: MATR; methylmalonic acidemia, TCblR type; methylmalonic aciduria due to transcobalamin receptor defect; methylmalonic aciduria, transient, due to transcobalamin receptor defect
Parent terms: is a methylmalonic acidemia
